# CHMFL-KIT-64

Organism: Homo sapiens
Source: DGIdb

Targets (6):
- CSF1R (colony stimulating factor 1 receptor): inhibitor; GuideToPharmacology
- DDR1 (discoidin domain receptor tyrosine kinase 1): inhibitor; GuideToPharmacology
- FLT4 (fms related receptor tyrosine kinase 4): inhibitor; GuideToPharmacology
- KIT (KIT proto-oncogene, receptor tyrosine kinase): inhibitor; GuideToPharmacology
- PDGFRA (platelet derived growth factor receptor alpha): inhibitor; GuideToPharmacology
- PDGFRB (platelet derived growth factor receptor beta): inhibitor; GuideToPharmacology
